# UDP-glucose 6-dehydrogenase activity

Organism: Arabidopsis thaliana
Source: Gene Ontology annotations
Aspect: molecular function
Evidence codes: IDA direct assay; IEA electronic annotation; IGI genetic interaction

Catalysis of the reaction: H2O + 2 NAD+ + UDP-alpha-D-glucose = 3 H+ + 2 NADH + UDP-alpha-D-glucuronate.

Genes annotated directly (5):
- AT3G01010 (UDP-glucose/GDP-mannose dehydrogenase family protein): enables, IEA
- UDG4 (UDP-glucose 6-dehydrogenase family protein): enables, IDA PMID:18057039; IEA
- UGD1 (UDP-glucose dehydrogenase 1): enables, IDA PMID:16817893; IEA
- UGD2 (UDP-glucose 6-dehydrogenase family protein): enables, IDA PMID:18057039; IGI with UGD3 PMID:21949134; IEA
- UGD3 (UDP-glucose 6-dehydrogenase family protein): enables, IDA PMID:18057039; IGI with AT3G29630 PMID:21949134; IEA

Identifier: GO:0003979
Parent terms: is a oxidoreductase activity, acting on the CH-OH group of donors, NAD or NADP as acceptor
